# Antigen-presenting cell, Muscle

Organism: Mus musculus
Source: CellMarker 2.0
Tissue: Muscle
Condition: normal

Marker genes (1):
- H2‐Aa: experiment (PMID 32725722)

Cell Ontology: CL:0000145
Papers: Age-related decline of interferon-gamma responses in macrophage impairs satellite cell proliferation and regeneration. Journal of cachexia, sarcopenia and muscle 2020 (PMID 32725722)
